Organism: Homo sapiens
Source: ChEA3 tissue library, colon
Content: genes co-expressed with the factor in samples of this tissue

Co-expressed genes (300):
BIRC6 ZBED6 ALMS1 ZNF407 BDP1 MYO9A ASH1L ERCC6L2 PHF3 USP34 ZNF451 KDM5A RALGAPA1 LRBA MGA CEP350 ARID2 SMG1P3 NBAS BLTP1 BAZ2B PHIP DMXL1 ZNF292 KMT2C
PCM1 SMG1P1 ATAD2B PBRM1 HERC1 RIF1 ARHGAP5 SETX RBM15 VWA8 CCSER1 VPS13C BRWD1 DICER1 ZNF644 MYCBP2 WDFY3 ATRX SMG1 ZNF782 RNF169 DIAPH2 VPS13A BOD1L1 BRD10
PATJ SCAF8 CENPC CHD9 BPTF RC3H1 MLH3 ARAP2 MED13 RP11-631M6.3 NF1 ATR UBN2 VPS13D RAPGEF6 TULP4 UBR1 CEP192 NIPBL SYNE2 USP24 ZFYVE16 BRAF CDC42BPA CRYBG3
MSH3 MACF1 UBR5 INO80D RP11-225N10.3 ZNF587B HELZ MKLN1 WDR7 CHD6 ERCC6 CPLANE1 LCORL RANBP2 NOTCH2NLA CHD1 TTC21B DMXL2 TAOK1 SMG1P5 INVS ZNF800 CEP295 NHLRC2 PPP1R9A
LRRTM2 RP11-162G10.1 SLK ZZZ3 DYNC1H1 AFG2A MDN1 ASCC3 AP000769.1 AHI1 TRIO ZNF462 HERC2 TBL1XR1 RO60 RP11-274B21.1 LTN1 ANKRD36C ZNF148 TNRC6B AFF4 UBR4 TRPM7 VPS13B SPG11
TRIM33 AKAP9 MON2 SENP6 SNX13 ETF1P2 CHD2 RP11-506H20.2 PRR14L SPICE1 AC092881.1 UBE3A RP11-174F8.1 VPS8 TTC3 JMJD1C ZNF236 GOLGA4 SCLT1 CHD7 NBPF9 CEP290 RAD50 NCOR1 AC002543.2
PTAR1 TRIP11 TMEM14EP NUFIP2 LCOR HECTD1 PCF11 NSD1 SMC5 PURA BRWD3 PCNX1 ARHGEF12 DOCK1 VCPIP1 RB1CC1 CDK13 ZFX ANKRD36B TRIP12 RLIM NBPF10 RAB3GAP2 UBE2CP1 ZNF780B
GPR22 ZNF805 CHCHD4P5 RP11-18B3.2 NBEAL1 ZNF776 CDC73 NRIP1 SETD2 CLOCK HMBOX1 GS1-165B14.2 N4BP2 TNKS CLASP2 TUT7 AQR SLC60A2 DYRK1A GAN CWF19L2 METTL21AP1 RP11-767L7.1 TPR DST
ZFC3H1 ANKRD17 RICTOR SMCHD1 WRN TAF1 WAPL THADA RP11-1070B7.3 TASOR PIKFYVE REV1 ZNF484 VPS26BP1 ZMYM2 ANKRD26 SMG1P4 ARFGEF1 CCDC66 ZDHHC21 PLCG2 NBPF19 SCAPER TMEM161B BTAF1
RIC1 FAT1 KDM7A ZNF75BP LRP6 ANKRD36 SMG1P7 CLASP1 KAT6A EXOC4 AKAP11 ULK4 ANKRD12 ATF7IP NCOA2 FRYL DNAJC13 LNPEP PHF20L1 NUTM2G POLK MTR PIK3C2A TTN USP25
MORC3 SHPRH BRCA2 INSYN2A MYSM1 ATAD5 MFSD1P1 SYDE2 DGKH CCSER2 EPG5 ZNF252P REST FBXW7 ZFYVE9 NSD3 MIB1 LARP1B ESCO1 NEMF POU5F1P5 CTD-2540L5.9 PTPRG ZNF721 PPP6R3
TAS2R43 FNIP1 ZNF652 EEA1 ERBIN PTPN4 RSF1 ARID1B ZBTB41 USP45 USP47 ZNF106 ZCCHC7 TYRO3P GDAP2 FBXL4 DENND4A MAP3K4 EXPH5 PSD3 NSFP1 APC ZNF417 AKAP13 ZFYVE26

Transcription factor: ZNF460 (zinc finger protein 460)
